# PMC10139981-mmc5.xlsx-KEGG TIP60 up-Table S4 KEGG Pathways Associated With Up-Regulated Genes By TIP60 siRNAs Related To Figure 3D

Organism: Homo sapiens
Source: Enrichr library Rummagene signatures
Set type: gene sets mined from supplementary tables of open-access papers
Resource: https://rummagene.com/

Labelled up (522):
PPIF TSPAN2 TTPAL TUBGCP5 FRMD8P1 FBXO21 CYTH1 MTG2 XPO6 FASN CARNMT1 RAVER1 IGF2BP1 PDGFA CRYBG2 PHACTR2 LARS2 ISG20L2 NECTIN1 TNFRSF10D PPRC1 BOD1L1 ZNF608 DAG1 ACSL5
ASF1B GBF1 TNFRSF10C NAT10 PCTP MORC2 TUBB4B KIAA1143 PDCD11 AGK EIF4G1 AAR2 BAP1 NACC2 SUPT16H PIGG ZCCHC3 AP1B1 MAPRE2 CIRBP GPC1 NRDE2 INTS1 IPO7 CYB5D2
RCC1L ASXL1 OPA3 CDKN2B NUP214 RAP2B CEMIP2 FUBP3 PSKH1 RNF44 AARS2 PITRM1 YPEL2 TYW3 NOP9 TENT5B ARHGAP23 FGFR1 AAAS SCARA3 FAM53C TRIP12 NPLOC4 DHX57 PIK3C2B
ACACA BCL2L1 WDR7 SACK1H NKX3-1 AXIN2 CAD UNC13B ATRIP PIEZO1 POLG WDR24 PRRC2C CRY2 SLC29A1 CD82 RNF38 PLXNB2 MARCHF8 MED23 PLEKHM2 AMBRA1 NUDT15 PRRC2B RHOF
TMEM127 TBC1D9B ZNF280C HCFC1 PITHD1 WWC1 BTBD2 ALS2CL SYNCRIP SLC9A6 BCL9L TYK2 SHROOM3 ZNF704 GTF3C2 ADGRE5 ANKRD52 KRT23 SYTL2 LOXL4 FITM2 GPATCH8 TJP1 TGFBI HELZ2
SLC36A1 SNX19 DDX3X EFNB1 CDK6 CCNK H2BC13 SERINC2 KCTD2 NCOR2 TNIP1 CIZ1 EPPK1 CDKN2A ZC3H13 EHD1 ZNF268 HECTD4 TAX1BP3 DPYSL3 TOM1L2 COQ7 INTS5 SH3BP5L ALDH4A1
SLC22A5 CNNM3 MFAP1 SMAD7 LMNA LANCL2 MTOR TAF4B CSDE1 SLC35D1 METTL8 PFAS NFKB1 RBBP5 CRIM1 KLHL21 SETD1A OAS3 TECPR2 PTBP1 ANKEF1 KRIT1 KLHDC10 SPATA2 FRS2
OCRL CAMKK2 PEX26 CTR9 PPP2R1A NOL6 URB1 PLCD3 MTRR ZNF644 NBEAL2 PRMT6 PCNX3 DCAF8 KIAA0319L MAP2K3 FN1 BLCAP EFR3A CRYBG3 GOLIM4 POM121B GRN GNA12 MEPCE
GCN1 POLR2J2 RNPEPL1 MAPKAP1 LAS1L KIAA0513 SMARCD1 ADPRHL1 NIPAL2 DARS2 SNN ISY1-RAB43 SCNN1A SOX4 HIF1AN TTLL5 FRMD5 ITGB8 RNF26 LRRC57 DYNLL2 UBIAD1 SDHA PLEC HSP90AB3P
QTRT2 CAV1 SLC7A2 EYA3 MYO10 TUBGCP6 KDM3B TNFAIP1 ZNF484 DHCR7 CGN UBAP2 TSLIG3B MAU2 RBM14-RBM4 ARID3A TTC27 AREL1 ANKRD17 UBE4A GALNT10 DLG5 EDC3 ERCC6L2 RIPK1
NSF RHOB DGCR2 SCFD2 FBXL18 TRRAP MCM9 NLRX1 TRIM28 TENM3 CASC3 ADGRE2 GPR157 SAFB2 PTPN14 ELAC2 PITPNB POM121 SHROOM2 NHERF1 FAM222B MT-ND4 UGCG TUBB PGGT1B
ABCC5 BRPF3 POLR2J PARP1 RXYLT1 ZFP36L1 SARS2 LTBP3 DCP1A POLR2A TRAFD1 PIP5K1C CAVIN1 PPIL2 PIK3R3 DHX38 ATP6V1A UBAP2L SMARCA2 EP400 TLE3 NANOS1 RPAP1 BTG2 WDCP
QTRT1 PAN2 KIF3B TBX3 RASAL2 H2BC5 TOB1 IFTAP SIRT5 BCORL1 CITED2 CLPB MARK2 PHLDB2 SLC39A11 PFKL DNAJC30 NR2F1 TNFRSF10A WIZ HTT MLEC NOTCH1 BAMBI JUND
AKT2 MIDN MAP3K14 NCOA5 ZC3HAV1 DCAF1 NUDT16 TCOF1 HNRNPH1 TNFAIP3 MUL1 COTL1 TRIB1 NRP2 NLN PLXNA1 FKRP IRAG1 ECSIT SFSWAP HMGA2 CUX1 BAZ2A ZDHHC9 DPP3
INTS3 RCBTB2 MICAL3 YLPM1 ZNF385A MT-ND5 RUNX2 FOSL2 POLR1A TTF2 PRF1 ZSWIM5 MAP4K4 TAF2 DHX33 SLC2A6 SYK IBA57 FTSJ3 GEN1 TNFRSF10B RAB1B GRWD1 MED24 MCL1
DHCR24 SF3B3 SLC25A44 SUCLG2 NFS1 MYCBP ELP1 CHERP ARFGAP2 SGPL1 RALGAPA1 ELF4 RBM15B ZNFX1 NETO2 IGFBP3 FOXP4 SNX12 TTI1 BAIAP2 ACTN4 NOLC1 KRT19 DNAJC11 ZDHHC5
LMLN POM121C NUP188 EARS2 PRPF4 SUMO3 POU2F1 PUM1 FAM120B B4GALT5 PPT1 MPDU1 MEN1 SLC12A2 CHD8 VCL AP5S1 TRAPPC10 CCDC97 KLF6 TP53INP2 ATXN1L ERAL1 VPS39 TRAF3
HSP90AB1 BLTP2 FBXO33 MAN2B1 QARS1 ZC3H18 MT-ATP6 EPC1 SZRD1 PIK3R2 LFNG PHRF1 ZDHHC7 BMS1 ZCCHC24 NCDN ATP10D ASCC3 EFCAB14 AMMECR1 H2AC4 FRMD8 EMP1 PABPC4 ISY1
CDK12 MCC REXO4 SVIL ADAR SLC35A4 ZBTB3 TACSTD2 TASOR2 BRD2 NASP CYB5R3 RBM38 SIDT2 MT-ND2 CYB561A3 RBM14 EPAS1 UTP20 CTNND1 SON AHR TMEM97 RAB1C KRT15
PSD4 EI24 ARMC5 SLC43A2 TNS3 STARD7 CMTR1 SPTLC2 CABIN1 HSPG2 FLII HSPA1B OGDH CCM2 EZR MYOF TTC4 JUN POLR2J3 ANKFY1 PERP SFPQ BIK ANAPC2 ZBTB7C
FOXQ1 ZSCAN25 TARS2 KLK10 SCAMP2 LTBP2 VTI1B UNG ANKRD40 HUWE1 APBB2 YBX1 PIK3R4 BMP4 MARVELD1 H2AC8 ANGEL1 SH3GL1 BIRC3 ZER1 MCM3AP FARP2

Study: PMC10139981
